GOCC_REPLICATION_FORK
Mus musculus, MSigDB 2026.2.Mm, GO cellular component

replication fork

Exact source: GO:0005657

Members (80):
Baz1b, Bcas2, Bcl6, Blm, Brip1, Carm1, Cdc5l, Cdc5lrt8, Cdc5lrt9, Chek1, Dhfr, Dmap1, Dnmt1, Donson, E2f6, Eme1, Eme2, Ercc5, Etaa1, H2ax, Hdac2, Helb, Hltf, Hmces, Mcm10,
Mms22l, Mre11a, Mus81, Nbn, Parp1, Pcna, Plrg1, Pola1, Pola2, Pold1, Pold2, Pold3, Pold4, Polh, Prim1, Prim2, Primpol, Prpf19, Rad18, Rad51b, Rad51c, Rad51d, Radx, Recql5, Rev1,
Rfc1, Rfc2, Rfc3, Rfc4, Rfc5, Rpa1, Rpa2, Rpa3, Rtf2, Shmt1, Smarca5, Smarcad1, Smarcal1, Tex264, Timeless, Tipin, Tonsl, Trex1, Trp53, Trp53bp1, Tyms, Ube2b, Uhrf1, Wdhd1, Wrn,
Xpa, Xrcc2, Xrcc3, Zmiz2, Zranb3
